Organism: Drosophila melanogaster
Source: Gene Ontology annotations
Aspect: molecular function
Evidence codes: IBA biological aspect of ancestor; IEA electronic annotation; ISS sequence or structural similarity; NAS non-traceable author statement

Genes annotated directly (3):
- CG1785 (uncharacterized protein): enables, IBA
- mRpL18 (mitochondrial ribosomal protein L18): enables, ISS; IBA
- RpL5 (Ribosomal protein L5): enables, NAS PMID:12368261; IEA

Further genes annotated to more specific terms (1):
La

GO term: 5S rRNA binding
Binding to a 5S ribosomal RNA, the smallest RNA constituent of a ribosome.
Identifier: GO:0008097
Parent terms: is a rRNA binding
Child terms with annotated genes: 5S rRNA primary transcript binding (1)
